Organism: Mus musculus
Source: MSigDB 2026.2.Mm, Mammalian Phenotype Ontology

Members (113):
- 1110059G10Rik (RIKEN cDNA 1110059G10 gene)
- Acvr2b (activin receptor IIB)
- Aff3 (AF4/FMR2 family, member 3)
- Amelx (amelogenin, X-linked)
- Asxl1 (ASXL transcriptional regulator 1)
- Asxl2 (ASXL transcriptional regulator 2)
- Bmi1 (Bmi1 proto-oncogene, polycomb ring finger)
- Bmper (BMP-binding endothelial regulator)
- Bmpr2 (bone morphogenetic protein receptor type 2)
- Brat1 (BRCA1-associated ATM activator 1)
- Btg2 (BTG anti-proliferation factor 2)
- Cbx2 (chromobox 2)
- Cbx5 (chromobox 5)
- Cdx1 (caudal type homeobox 1)
- Cdx2 (caudal type homeobox 2)
- Cdx4 (caudal type homeobox 4)
- Cer1 (cerberus 1, DAN family BMP antagonist)
- Cnot3 (CCR4-NOT transcription complex, subunit 3)
- Cog6 (component of oligomeric golgi complex 6)
- Cul9 (cullin 9)
- Cyp26a1 (cytochrome P450, family 26, subfamily a, polypeptide 1)
- Dnai3 (dynein axonemal intermediate chain 3)
- Dnmt3b (DNA methyltransferase 3B)
- Dph6 (diphthamine biosynthesis 6)
- E2f6 (E2F transcription factor 6)
- Efna1 (ephrin A1)
- Emsy (EMSY, BRCA2-interacting transcriptional repressor)
- Fgfr1 (fibroblast growth factor receptor 1)
- Gdf11 (growth differentiation factor 11)
- Gsc (goosecoid homeobox)
- Gt(ROSA)26Sor (gene trap ROSA 26, Philippe Soriano)
- Hbs1l (Hbs1-like (S. cerevisiae))
- Hcar1 (hydrocarboxylic acid receptor 1)
- Hotair (HOX transcript antisense RNA (non-protein coding))
- Hoxa10 (homeobox A10)
- Hoxa11 (homeobox A11)
- Hoxa4 (homeobox A4)
- Hoxa5 (homeobox A5)
- Hoxa6 (homeobox A6)
- Hoxa9 (homeobox A9)
- Hoxb2 (homeobox B2)
- Hoxb4 (homeobox B4)
- Hoxb5 (homeobox B5)
- Hoxb6 (homeobox B6)
- Hoxb8 (homeobox B8)
- Hoxb9 (homeobox B9)
- Hoxc10 (homeobox C10)
- Hoxc13 (homeobox C13)
- Hoxc4 (homeobox C4)
- Hoxc6 (homeobox C6)
- Hoxc8 (homeobox C8)
- Hoxc9 (homeobox C9)
- Hoxd11 (homeobox D11)
- Hoxd4 (homeobox D4)
- Hoxd8 (homeobox D8)
- Hoxd9 (homeobox D9)
- Jarid2 (jumonji and AT-rich interaction domain containing 2)
- Jmjd1c (jumonji domain containing 1C)
- Kat2a (K(lysine) acetyltransferase 2A)
- Kat6a (K(lysine) acetyltransferase 6A)
- Kdm7a (lysine (K)-specific demethylase 7A)
- Kmt2a (lysine (K)-specific methyltransferase 2A)
- L3mbtl2 (L3MBTL2 polycomb repressive complex 1 subunit)
- Marveld3 (MARVEL (membrane-associating) domain containing 3)
- Mbd1 (methyl-CpG binding domain protein 1)
- Mettl23 (methyltransferase like 23)
- Mex3b (mex3 RNA binding family member B)
- Mir196a-2 (microRNA 196a-2)
- Mir196b (microRNA 196b)
- Mllt3 (myeloid/lymphoid or mixed-lineage leukemia; translocated to, 3)
- Mtf2 (metal response element binding transcription factor 2)
- Nacc1 (nucleus accumbens associated 1, BEN and BTB (POZ) domain containing)
- Ndrg2 (N-myc downstream regulated gene 2)
- Nfe2 (nuclear factor, erythroid derived 2)
- Pcgf2 (polycomb group ring finger 2)
- Pcgf6 (polycomb group ring finger 6)
- Pds5a (PDS5 cohesin associated factor A)
- Pgap1 (post-GPI attachment to proteins 1)
- Phc1 (polyhomeotic 1)
- Phc2 (polyhomeotic 2)
- Phf19 (PHD finger protein 19)
- Pitx1 (paired-like homeodomain transcription factor 1)
- Pnn (pinin)
- Ppp5c (protein phosphatase 5, catalytic subunit)
- Psip1 (PC4 and SFRS1 interacting protein 1)
- Rara (retinoic acid receptor, alpha)
- Rarb (retinoic acid receptor, beta)
- Rarg (retinoic acid receptor, gamma)
- Rgs9 (regulator of G-protein signaling 9)
- Ring1 (ring finger protein 1)
- Rnf2 (ring finger protein 2)
- Rpl38 (ribosomal protein L38)
- Rps7 (ribosomal protein S7)
- Scaf11 (SR-related CTD-associated factor 11)
- Scmh1 (Scm polycomb group homolog 1)
- Sf3b1 (splicing factor 3b, subunit 1)
- Sf3b4 (splicing factor 3b, subunit 4)
- Ski (ski proto-oncogene)
- Supt5 (suppressor of Ty 5, DSIF elongation factor subunit)
- Suz12 (SUZ12 polycomb repressive complex 2 subunit)
- Sytl1 (synaptotagmin-like 1)
- Tapt1 (transmembrane anterior posterior transformation 1)
- Tasp1 (taspase, threonine aspartase 1)
- Tent4a (terminal nucleotidyltransferase 4A)
- Tert (telomerase reverse transcriptase)
- Thap11 (THAP domain containing 11)
- Tm9sf4 (transmembrane 9 superfamily member 4)
- Tmem273 (transmembrane protein 273)
- Tshz1 (teashirt zinc finger family member 1)
- Wfikkn1 (WAP, FS, Ig, KU, and NTR-containing protein 1)
- Wnt3a (WNT family member 3A)
- Zbtb16 (zinc finger and BTB domain containing 16)
- Zic3 (zinc finger protein of the cerebellum 3)

Gene set: MP_VERTEBRAL_TRANSFORMATION
homeotic transformation of a specific vertebrae to adopt the fate of another
Exact source: MP:0003036
